Gene list: WP_INDUCTION_OF_AUTOPHAGY_AND_TOLL_LIKE_RECEPTOR_SIGNALING_BY_GRAPHENE_OXIDE
Species: Homo sapiens
Database: MSigDB 2026.2.Hs, WikiPathways
Description: Induction of autophagy and toll like receptor signaling by graphene oxide
Exact source: WP5336

Members (11):
BECN1, IFNB1, IFNG, IRF3, MAP1LC3A, MYD88, NFKB1, TLR4, TLR9, TNF, TRAF6
